rhombomere 1
Danio rerio, FishEnrichr library Phenotype GeneRIF

Set type: genes linked to the term through PubMed papers that mention both

Genes (18):
tshz3b gbx1 met fgf20a etv5b gas7a pdzrn3a notch3 pcdh19 ppp1r14aa vangl2 hoxb1a tp53 gbx2 klf8 hdac1 hoxb1b notch1a
